Organism: Xenopus laevis
Source: Alliance of Genome Resources disease annotations
Evidence codes: IEA electronic annotation

Associated genes (2):
- abcb6.L (ATP binding cassette subfamily B member 6 (LAN blood group) L homeolog): implicated via orthology, IEA based on ABCB6 (Hsa)
- sash1.S (SAM and SH3 domain containing 1 S homeolog): implicated via orthology, IEA based on SASH1 (Hsa)

Disease: dyschromatosis universalis hereditaria
A pigmentation disease characterized by reticulate hyper- and hypo-pigmentated macules in a generalized distribution.
Identifier: DOID:0060304
Parent terms: is a pigmentation disease; is a Genetic Skin Diseases
